microRNA set: dicarboxylic acid transmembrane transporter activity (GO:0005310)
Species: Homo sapiens
Database: miEAA, GO Annotations indirect mature

microRNAs (4):
- hsa-miR-1-3p
- hsa-miR-222-3p
- hsa-miR-4726-3p
- hsa-miR-193b-3p
